Organism: Drosophila melanogaster
Source: FlyEnrichr library GO Biological Process 2018
Set type: genes annotated to a Gene Ontology biological process

Genes (18):
- Adar (Adenosine deaminase acting on RNA)
- CG10366 (uncharacterized protein)
- CG12219 (uncharacterized protein)
- CG15073 (uncharacterized protein)
- CG1603 (uncharacterized protein)
- CG30020 (uncharacterized protein)
- CG4282 (uncharacterized protein)
- CG4707 (uncharacterized protein)
- CG6254 (uncharacterized protein)
- CG7368 (uncharacterized protein)
- CG8388 (uncharacterized protein)
- CG9932 (uncharacterized protein)
- E(var)3-9 (Enhancer of variegation 3-9)
- kmg (kumgang)
- pzg (putzig)
- rgr (regular)
- sov (small ovary)
- Tet (Ten-Eleven Translocation (TET) family protein)

Gene set: macromolecule modification (GO:0043412)
